Organism: Homo sapiens
Source: Harmonizome dataset PFOCR Pathway Figure Associations 2024
Set type: pathway
Association: protein-pathway associations extracted from figures in published literature
Measurement: association by literature curation

Genes (11):
- BMP4 (bone morphogenetic protein 4)
- BMP7 (bone morphogenetic protein 7)
- CDH2 (cadherin 2)
- CDK2 (cyclin dependent kinase 2)
- EYA1 (EYA transcriptional coactivator and phosphatase 1)
- FOXE3 (forkhead box E3)
- HES1 (hes family bHLH transcription factor 1)
- LHX2 (LIM homeobox 2)
- PAX6 (paired box 6)
- SIX3 (SIX homeobox 3)
- SOX2 (SRY-box transcription factor 2)

Set: PMC2136409__F8a
Genetic and epigenetic mechanisms of gene regulation during lens development (Pathway Figure Optical Character Recognition, )
Study: PMC2136409
Link: https://pfocr.wikipathways.org/figures/PMC2136409__F8a.html
